Organism: Homo sapiens
Source: Harmonizome dataset ChEA Transcription Factor Targets
Set type: transcription factor
Association: target gene-transcription factor associations from low-throughput or high-throughput transcription factor functional studies
Measurement: association by data aggregation

Genes (3362):
AAAS AACS AAGAB AAMP ABCA3 ABCA7 ABCC2 ABCC3 ABCC9 ABCE1 ABCF1 ABCG1 ABCG4 ABHD11 ABHD13 ABHD14A ABHD15 ABHD6 ABI3 ABL1 ABTB1 ACAA1 ACAA2 ACAD11 ACADS
ACADVL ACAP1 ACAP3 ACBD7 ACE ACER3 ACO1 ACOT7 ACOX3 ACP5 ACSF2 ACSF3 ACSL3 ACSM4 ACTL6B ACTL7B ACTN2 ACTR1A ACTR3B ACTR6 ACVR1B ACVR1C ACVR2B ACY1 ADAM10
ADAM11 ADAM15 ADAM19 ADAM28 ADAM33 ADAM9 ADAMTS1 ADAMTS14 ADAMTS4 ADAMTSL2 ADAP1 ADAR ADCK2 ADCY1 ADCY3 ADCY5 ADD1 ADGRA2 ADGRE4P ADGRE5 ADGRL1 ADIPOR1 ADNP ADO ADORA2B
ADPRS ADRA1A ADRA1D ADRM1 AEBP1 AFF4 AFG3L1P AFMID AGAP1 AGAP3 AGER AGO1 AGPAT1 AGPAT2 AGPAT5 AGTPBP1 AHDC1 AHNAK AIF1 AIFM2 AIFM3 AIMP2 AJUBA AK1 AK3
AK8 AKAIN1 AKAP1 AKAP7 AKAP8 AKIP1 AKNAD1 AKR7A2 ALDH7A1 ALDOA ALDOC ALG3 ALK ALKBH2 ALKBH5 ALKBH7 ALKBH8 ALOX12 ALPG ALS2 ALS2CL AMD1 AMD1P2 AMDHD1 AMIGO2
AMN AMOTL2 AMPH AMZ2 ANAPC10 ANAPC11 ANAPC2 ANGPT4 ANGPTL4 ANK2 ANKHD1 ANKLE1 ANKRD12 ANKRD13B ANKRD28 ANKRD35 ANKRD36 ANKRD37 ANKRD42 ANKRD52 ANKRD6 ANKRD9 ANKS1B ANLN ANO2
ANO6 ANP32A ANTKMT ANXA11 ANXA2 ANXA4 ANXA5 ANXA7 ANXA9 AP1B1 AP1S3 AP3B2 AP3D1 AP3M2 AP3S2 AP4E1 AP5B1 AP5S1 APBB1 APBB3 APOF APP AQP2 AQP3 AQP6
ARC ARCN1 ARF1 ARF4 ARF5 ARFGAP1 ARFGEF3 ARFIP1 ARG2 ARHGAP1 ARHGAP12 ARHGAP17 ARHGAP31 ARHGAP42 ARHGAP44 ARHGAP45 ARHGEF10 ARHGEF16 ARHGEF18 ARHGEF19 ARHGEF25 ARHGEF5 ARHGEF7 ARIH2 ARL3
ARL5C ARL8A ARMCX2 ARRB1 ARSA ARSI ASAH1 ASB13 ASB15 ASB3 ASB8 ASCC2 ASIC3 ASIC4 ASPHD2 ASPNAT ASS1 ASXL2 ATAD2 ATF4 ATF6 ATF7IP ATF7IP2 ATG10 ATG2A
ATG4B ATG4D ATG5 ATIC ATL2 ATOX1 ATP10D ATP11A ATP13A2 ATP1A1 ATP1A2 ATP1A4 ATP2A2 ATP2A3 ATP5F1E ATP6V0A1 ATP6V0D1 ATP6V0E1 ATP6V1B1 ATP6V1C2 ATP6V1F ATP9A ATPAF1 ATR ATRN
ATRNL1 ATXN1L ATXN2 ATXN7L2 ATXN7L3 AUP1 AXIN1 AXL AZGP1 AZIN1 AZIN2 B3GAT2 B3GAT3 B3GNT1 B3GNT7 B4GALNT3 B4GALT3 B4GALT7 BAD BAG5 BAIAP2L2 BAMBI BANP BAZ2A BBIP1
BBS2 BBS5 BCAM BCAN BCCIP BCL10 BCL11A BCL11B BCL2L1 BCL2L10 BCL2L11 BCL6B BCL7C BCS1L BDKRB2 BDNF BECN1 BEND3 BEND6 BEST1 BHLHA9 BHLHE40 BIN1 BLMH BLOC1S5
BLTP1 BLVRA BMF BMI1 BMP1 BMP7 BNIPL BOLL BOP1 BPNT1 BRAP BRDT BRF1 BRI3 BRME1 BRMS1 BRMS1L BRPF3 BRSK1 BTBD18 BTBD2 BTBD9 BUB1B C10orf53 C11orf24
C11orf68 C11orf86 C12orf43 C12orf60 C15orf61 C19orf44 C19orf47 C1D C1orf115 C1orf146 C1orf159 C1QB C1QL4 C2CD2 C2CD3 C2CD4C C2orf42 C2orf81 C3orf70 C4orf36 C4orf46 C5orf47 C5orf52 C6orf120 C7orf57
C8orf58 C8orf76 C8orf82 CA3 CA4 CA5A CAB39L CABP1 CABP7 CACNA1A CACNA1H CACNA1I CACNA2D2 CACNA2D3 CACNB1 CACNB4 CACNG2 CAD CADM1 CAGE1 CALB1 CALB2 CALCOCO1 CALCOCO2 CALHM1
CALM1 CALM2 CALR3 CALU CAMK1D CAMK2D CAMK2N1 CAMLG CAMSAP3 CAND2 CAPN1 CAPN2 CARD10 CARF CARMIL2 CARTPT CASD1 CASKIN2 CASP6 CAST CASTOR1 CASZ1 CATSPER2 CATSPER4 CATSPERD
CAV1 CAV2 CAVIN1 CAVIN3 CBARP CBFA2T3 CBLL1 CBLN3 CBR3 CBX4 CBX6 CBX7 CBX8 CC2D1B CCBE1 CCDC126 CCDC134 CCDC136 CCDC142 CCDC157 CCDC158 CCDC159 CCDC182 CCDC184 CCDC185
CCDC186 CCDC28B CCDC38 CCDC57 CCDC62 CCDC86 CCDC87 CCDC88A CCDC91 CCDC92 CCM2 CCN2 CCND2 CCNE2 CCNF CCNK CCNO CCP110 CCPG1 CCR7 CCR8 CCSAP CCT4 CCT7 CD14
CD160 CD164 CD24 CD248 CD300LF CD300LG CD302 CD3E CD47 CD55 CD63 CD82 CDAN1 CDC16 CDC42BPG CDC42EP1 CDC42EP5 CDC42SE1 CDC6 CDC7 CDCA3 CDCA5 CDCA7L CDCP1 CDH16
CDH22 CDHR2 CDIPT CDK11B CDK15 CDK2 CDK20 CDK2AP2 CDK4 CDK5 CDK5R2 CDKL1 CDKL2 CDKN1A CDKN2A CDKN2B CDNF CDPF1 CDR2L CEBPA CECR2 CELA2A CELSR1 CELSR2 CENPF
CENPM CENPP CENPS CENPU CEP128 CEP131 CEP170B CEP76 CERK CERS4 CERS5 CERS6 CERT1 CFAP263 CFAP298 CFAP418 CFAP44 CFAP52 CFAP69 CFAP74 CFD CFDP1 CFL1 CGN CGREF1
CHAC1 CHAF1B CHAMP1 CHCHD10 CHCHD7 CHD3 CHD4 CHD7 CHD9 CHEK1 CHEK2 CHERP CHGB CHKA CHKB CHLSN CHMP4B CHN2 CHP1 CHPF CHPF2 CHRM4 CHRNA7 CHRNB2 CHRNG
CHST10 CHST11 CHST14 CHST2 CHST3 CIAO1 CIART CIMAP1B CIMIP7 CINP CIPC CISD1 CISH CITED2 CKS1B CLASP1 CLBA1 CLCF1 CLCN2 CLCN4 CLDN10 CLDN19 CLDN22 CLDN3 CLHC1
CLIP1 CLIP2 CLK3 CLMP CLN8 CLSPN CLSTN3 CLTB CLTC CLUH CLVS1 CMIP CMKLR1 CNBD2 CNDP2 CNEP1R1 CNIH2 CNKSR1 CNKSR3 CNNM1 CNNM3 CNNM4 CNOT10 CNOT8 CNP
CNPPD1 CNPY3 CNR2 CNRIP1 CNST CNTNAP1 CNTNAP2 COA3 COA4 COA8 COCH COG8 COL13A1 COL16A1 COL17A1 COL18A1 COL1A2 COL23A1 COL4A1 COL4A2 COL5A1 COL5A3 COL7A1 COLEC12 COMMD3
COMMD5 COMP COMT CORO1B CORO1C CORO2A CORO2B CORO6 CORT COTL1 COX15 COX19 COX4I1 COX5B COX6A1 COX6A2 COXFA4L2 CPAP CPEB3 CPED1 CPM CPNE2 CPNE9 CPOX CPSF1
CPSF3 CPSF4L CPSF6 CPT1A CPT1B CPZ CRAT CREB3L1 CREB3L2 CREB3L3 CRELD1 CRHBP CRIP2 CRIPTO CRMP1 CROCC CRTAC1 CRTC3 CRYAB CRYBA2 CRYBB3 CSAD CSF3 CSNK2A2 CSRNP2
CSRP1 CST11 CTBP1 CTCFL CTDSP1 CTF1 CTIF CTNNBIP1 CTPS1 CTSA CTSF CTSK CTTNBP2NL CTXN1 CUL2 CUL3 CUL7 CUL9 CUTC CUX1 CUX2 CXCL16 CXXC5 CYB5R3 CYBRD1
CYFIP2 CYGB CYP17A1 CYP26C1 CYP2G1P CYP2S1 CYP2U1 CYP4A11 CYP4F2 CYREN CYSRT1 CYTH3 DAB1 DAB2IP DAP3 DAPK3 DAPL1 DAZAP1 DAZL DBN1 DBNDD2 DBNL DCAF10 DCAF12 DCAF13
DCAF6 DCLK3 DCLRE1C DCTN4 DCUN1D5 DDAH2 DDIAS DDIT3 DDN DDX21 DDX23 DDX28 DDX31 DDX41 DDX46 DDX49 DDX51 DDX55 DEDD2 DEGS1 DENND1A DENND2A DENND2B DENND6B DEPDC1B
DERL2 DES DFFB DGCR2 DGKZ DHDDS DHH DHPS DHRS11 DHRS7B DHX33 DHX34 DHX35 DIO3 DIP2C DISP2 DISP3 DIXDC1 DLAT DLEC1 DLEU2 DLG4 DLGAP2 DLGAP4 DLX1
DLX2 DLX5 DLX6 DMAC2L DMBX1 DMRT3 DMTF1 DNA2 DNAAF10 DNAAF19 DNAAF2 DNAAF5 DNAH17 DNAH2 DNAI7 DNAJB8 DNAJC14 DNAJC16 DNAJC22 DNAJC25 DNAJC27 DNAJC4 DNAJC6 DNASE1L2 DNMT3A
DNMT3B DNPEP DOCK9 DONSON DOP1A DPCD DPEP2 DPEP3 DPH1 DPH2 DPP3 DPP8 DPYSL5 DRAM1 DRAXIN DRC3 DRD4 DRD5 DRGX DSTYK DTNB DTNBP1 DTWD1 DTX3 DUOX2
DUS2 DUS3L DUSP1 DUSP15 DUSP18 DUSP7 DYM DYNC1I1 DYNC2I2 DYNLL2 DYNLT2 DYNLT2B DZANK1 DZIP1 E2F7 EAF2 EAPP ECE1 ECE2 ECEL1 ECHDC3 ECI1 EDC4 EDNRB EEF1A2
EEF2K EEFSEC EFCAB14 EFCC1 EFEMP1 EFEMP2 EFHD2 EFNA1 EFNA2 EFNA4 EFNB3 EFTUD2 EGFR EGR3 EGR4 EHBP1L1 EHD1 EHD2 EIF1AD EIF2B1 EIF2B2 EIF2B3 EIF2B4 EIF3F EIF3G
EIF4E EIF4E1B EIF4ENIF1 EIF5A ELAVL3 ELK4 ELMO2 ELMOD3 ELOVL3 ELOVL6 ELOVL7 ELP1 ELP5 EMC10 EMC3 EMID1 EN2 ENC1 ENDOG ENO2 ENO3 ENO4 ENPP7 ENTPD2 ENTREP3
ENY2 EOGT EOMES EPB41 EPB41L1 EPB41L4A EPHA1 EPHA2 EPHB2 EPOP EPRS1 EPS15L1 ERAL1 ERBB2 ERBB3 ERC1 ERC2 ERCC5 ERG28 ERGIC1 ESCO1 ESCO2 ESF1 ESPN ESR2
ESRP2 ESYT1 ESYT2 ETFBKMT ETFDH ETFRF1 ETHE1 ETNK2 ETV4 ETV6 EVA1B EVC EVI5L EXD1 EXD2 EXOC2 EXOC6B EXOC7 EXOG EXOSC3 EXOSC4 EXT2 EYA3 EYA4 F12
FAAH FAAP100 FAAP20 FABP3 FADS2 FADS6 FAHD1 FAIM FAM107B FAM110A FAM110B FAM110D FAM120B FAM131C FAM151A FAM161A FAM163B FAM167A FAM170B FAM171A1 FAM178B FAM181B FAM20B FAM20C FAM216A
FAM217A FAM229A FAM43A FAM53A FAM78A FAM81A FAM89A FAM91A1 FANCD2 FANCD2OS FANK1 FARP2 FASN FASTKD1 FBF1 FBL FBLIM1 FBLN2 FBXL15 FBXL16 FBXL18 FBXL22 FBXL3 FBXO10 FBXO17
FBXO2 FBXO25 FBXO27 FBXO39 FBXO42 FBXO44 FBXO48 FBXO5 FBXW10 FBXW11 FCHO2 FCRL1 FCSK FDX2 FEM1A FEM1B FFAR3 FFAR4 FGD6 FGF11 FGF3 FGF4 FGFR1 FGR FHDC1
FHL3 FIBCD1 FIBP FIGLA FITM2 FKBP11 FKBP2 FKBP6 FLAD1 FLCN FLII FLNC FLT1 FLVCR2 FLYWCH1 FMNL1 FMNL2 FNBP1L FNDC3B FNDC8 FOSB FOSL1 FOSL2 FOXC2 FOXH1
FOXJ3 FOXN4 FOXP2 FOXP4 FOXR1 FOXS1 FPGS FRAT1 FRMPD1 FST FTCD FUT4 FUT7 FXN FXYD5 FYRD1 FYTTD1 FZD8 FZD9 FZR1 G0S2 GAA GAB1 GABRB3 GABRP
GADD45G GAK GAL3ST1 GAL3ST3 GALNT16 GALNT17 GALNT2 GALNT6 GALT GAR1 GARIN5A GAS2L1 GAS2L2 GASK1A GATA6 GBA2 GBX2 GCAT GCC2 GCK GCM1 GCNT2 GDE1 GDF10 GDF15
GDF6 GDI2 GDNF GDPD1 GEM GET1 GFPT2 GFRA2 GFUS GGACT GGNBP2 GGT5 GGT7 GHRH GIGYF1 GIT1 GIT2 GJB2 GJB3 GJB4 GJC1 GKAP1 GLDN GLI3 GLIS2
GLMP GLOD4 GLP1R GLRX5 GLT1D1 GLT8D1 GLTP GLUL GLYR1 GMCL1 GMEB1 GMFG GMPPB GMPR2 GNA15 GNAI3 GNAS GNAS-AS1 GNB1L GNB2 GNB5 GNE GNG11 GNG4 GNL2
GNPDA1 GOLGA7B GOLM1 GON4L GORASP1 GOT1 GP1BB GP5 GPAT2 GPATCH11 GPBP1L1 GPC6 GPD2 GPHB5 GPHN GPN3 GPR135 GPR142 GPR146 GPR153 GPR160 GPR19 GPR3 GPR35 GPR6
GPR61 GPR83 GPRC5C GPT GPX4 GPX6 GRAMD1B GRAMD2B GRB2 GREB1L GRHPR GRID2IP GRIK2 GRIK5 GRIN2B GRK3 GRM4 GSAP GSC2 GSDMA GSDMD GSE1 GSR GSS GSTK1
GSTM4 GSTT2 GSTT4 GTF2H3 GTF2H5 GTF3C4 GUCY1A2 GUCY2GP GUK1 GUSB GYS2 H1-0 H1-10 H2AC20 H2BC9 H2BP2 H6PD HACD3 HADHA HAGH HAND1 HAPLN4 HAS2-AS1 HAUS7 HAX1
HBZ HCFC1R1 HCK HCN2 HCN3 HCN4 HCRTR1 HDAC1 HDAC10 HDAC7 HDC HDHD2 HDHD3 HEATR5B HECTD3 HELQ HENMT1 HERPUD2 HES5 HES7 HEXA HEXIM1 HEYL HHAT HID1
HIGD1B HIGD2A HILPDA HIP1R HIPK2 HIPK3 HIVEP1 HIVEP2 HK1 HLA-A HLA-DMB HLA-DRB5 HM13 HMGCLL1 HMGN2 HMX3 HNRNPF HNRNPK HNRNPLL HNRNPUL2 HORMAD1 HOXA1 HOXA10 HOXA11 HOXA11-AS
HOXA3 HOXA4 HOXA6 HOXA9 HOXB13 HOXB4 HOXB5 HOXB6 HOXB7 HOXB9 HOXC11 HOXC12 HOXC13 HOXC4 HOXC6 HOXC9 HOXD11 HOXD12 HOXD13 HOXD3 HOXD9 HP1BP3 HPCA HPDL HPS3
HPS6 HR HRAS HROB HS3ST2 HS6ST3 HSBP1L1 HSCB HSD11B2 HSF1 HSF2BP HSPA12B HSPA1B HSPA1L HSPA8 HSPB2 HSPB8 HSPB9 HSPBP1 HTR1B HTR1F HTR3B HTR5A HTR6 HTRA2
HTRA4 HTT HUS1 HYAL3 HYI ICAM1 ICOSLG IFFO1 IFFO2 IFNAR1 IFNAR2 IFRD2 IFT122 IFT25 IFT80 IGFALS IGFBP6 IGFL3 IGLL1 IGSF6 IGSF8 IGSF9 IKZF4 IL11RA IL17RC
IL17RD IL17RE IL1R1 IL27RA IMPA1 INA INAVA INCA1 ING1 INKA2 INO80B INO80C INPP4B INPP5J INSR INTS1 INTS3 INTS4 INVS IP6K1 IP6K2 IP6K3 IPMK IPO4 IQCH
IQCK IQSEC3 IRAK2 IRAK3 IRF1 IRF2 IRF5 IRF9 IRX3 ISCU ISLR2 ITGA3 ITGAD ITGB1BP1 ITGB3 ITPKA ITPR3 ITPRID2 ITPRIPL2 JAG2 JAGN1 JAK1 JAM3 JCAD JPH2
JPH4 JRK JTB JUN JUND JUP KANSL3 KAT14 KAT2A KATNAL1 KAZALD1 KBTBD11 KBTBD2 KBTBD3 KBTBD7 KCNA5 KCNAB3 KCNB1 KCNE1 KCNE3 KCNG1 KCNH1 KCNIP2 KCNIP3 KCNJ4
KCNK1 KCNK3 KCNK4 KCNMA1 KCNN2 KCNN3 KCNQ2 KCNQ3 KCNQ4 KCNT1 KCNT2 KCNV2 KCP KCTD1 KCTD11 KCTD17 KCTD20 KCTD9 KDELR3 KDM1A KDM5B KDM6B KHK KHNYN KIAA0040
KIAA0319L KIAA0513 KIAA0586 KIF12 KIF17 KIF21A KIF23 KIF3A KIF3C KIF5A KIF9 KIFC3 KIRREL1 KIRREL2 KISS1 KLC1 KLC2 KLF10 KLF14 KLF3 KLF5 KLF6 KLHDC10 KLHDC7A KLHDC7B
KLHDC8A KLHL12 KLHL14 KLHL18 KLHL21 KLHL23 KLHL36 KLHL40 KLHL42 KLHL5 KLRG2 KMT5A KMT5B KNOP1 KPNA6 KPNB1 KRAS KRCC1 KREMEN2 KRT18 KRT75 LACTB LAD1 LAMB2 LAMC3
LAMP5 LARP4B LARP6 LAT LATS2 LAYN LBR LBX1 LCMT2 LDB1 LDLRAD4 LEFTY2 LEP LEPR LEPROTL1 LETM2 LFNG LGI3 LGR6 LHCGR LHFPL4 LHX1 LHX2 LHX5 LIF
LIME1 LIMK2 LIMS2 LIN28A LINGO3 LIPT2 LMAN1L LMNA LMNB1 LMNB2 LMO2 LMO4 LNPEP LNPK LNX2 LOC100505767 LOC100652824 LOC101928991 LOC102288414 LOC102723545 LOXHD1 LOXL2 LOXL4 LPIN1 LPIN2
LRCOL1 LRFN1 LRFN4 LRG1 LRP1 LRP12 LRP3 LRPPRC LRRC10 LRRC14 LRRC20 LRRC23 LRRC24 LRRC25 LRRC3 LRRC42 LRRC43 LRRC46 LRRC4B LRRC56 LRRC71 LRRC75B LRRC8C LRRC8D LRRFIP1
LRRN4 LRSAM1 LRWD1 LSG1 LSM10 LSM12 LSM14B LSM6 LSM7 LTA4H LTAP1 LTBP1 LTBP3 LTBP4 LUZP1 LVRN LY6G5C LY6H LY6K LYN LYNX1 LYPD3 LYPD5 LYPD6 LYPD6B
LYZL6 LZTS2 MAB21L2 MACF1 MACROD1 MACROH2A2 MADD MAF1 MAFA MAFB MAFF MAFG MAGI1 MAGI2 MAJIN MALL MAML1 MAML3 MAN1B1 MAN1C1 MAN2B2 MANEAL MAP1LC3B MAP2K7 MAP3K10
MAP3K11 MAP3K6 MAP4K2 MAP4K5 MAPK1 MAPK11 MAPK15 MAPK4 MAPK8IP2 MAPK9 MAPRE2 MAPRE3 MARCHF5 MARS1 MARVELD2 MASP2 MAST3 MATK MATN4 MAX MBD1 MBD4 MBLAC2 MBP MC1R
MCC MCFD2 MCOLN1 MCPH1 MCTP1 MCTP2 MCUR1 MDFI MDFIC MDK ME3 MEAF6 MECR MED19 MED21 MED23 MED26 MEF2A MEF2D MEIOB MEIS2 MEIS3 MEN1 MERTK MESP2
MEST MET METAP1D METRN METTL1 MEX3A MEX3B MFN1 MFSD11 MFSD12 MGAT4B MGLL MGP MGST2 MIA2 MIB1 MIB2 MICOS13 MICU1 MIDN MIEF2 MIEN1 MIGA2 MIIP MIMS1
MINDY2 MINK1 MIOS MIOX MIPEP MIR103A2 MIR10B MIR128-2 MIR129-1 MIR132 MIR141 MIR182 MIR190B MIR195 MIR199B MIR212 MIR22 MIR26B MIR324 MIR367 MIR379 MIR382 MIR449C MIR7-2 MIR762
MIRLET7B MIS18A MISP MITF MIXL1 MKRN1 MKS1 MLF2 MLKL MLLT11 MLST8 MLX MLXIP MMACHC MME MMP15 MMP16 MMP2 MMP23B MMP28 MNMIP1 MNT MOB3C MOB4 MOGS
MORN1 MOS MOV10L1 MPDU1 MPG MPHOSPH9 MPIG6B MPND MPP2 MPPED2 MPRIP MPST MPZL1 MRAP MROH7 MROH8 MRPL11 MRPL12 MRPL2 MRPL21 MRPL22 MRPL4 MRPL42 MRPL43 MRPL45
MRPL54 MRPL57 MRPS10 MRPS12 MRPS15 MRPS18C MRPS23 MRPS31 MSANTD3 MSI1 MST1 MST1R MTAP MTCH2 MTCL3 MTG2 MTHFD1 MTHFSD MTMR11 MTMR4 MTOR MTPAP MTRES1 MTRF1L MTSS1
MTUS1 MTVR2 MTX1 MUC4 MUSK MXD3 MXI1 MYADML2 MYCBP MYCBPAP MYDGF MYL1 MYL6 MYL6B MYL7 MYO16 MYO1A MYO1B MYO1C MYO5C MYO9B MYPN MYRIP N4BP1 N4BP3
NAA30 NAA38 NAAA NAB2 NAGK NAGS NANS NAPRT NAT10 NAT8 NAT8B NAT9 NATD1 NAXD NAXE NBAS NBN NCAM1 NCAPD2 NCDN NCEH1 NCKAP5L NCKIPSD NCOA3 NCOA5
NDC1 NDN NDRG3 NDST3 NDUFA6 NDUFAF5 NDUFC2 NDUFS2 NEAT1 NECAB1 NECAP2 NECTIN1 NECTIN2 NEDD8 NEFH NEFM NEK2 NEK6 NEK8 NELFCD NELFE NES NEURL4 NEUROD2 NEUROG1
NF1 NFAT5 NFATC2 NFATC3 NFE2L1 NFIL3 NFIX NFKB2 NFKBIZ NGB NHERF1 NHERF4 NHLRC1 NHLRC3 NID2 NIN NINJ1 NIPSNAP1 NKAIN3 NKAIN4 NKD2 NKX1-2 NKX2-1 NLE1 NLGN2
NLRP4 NLRP5 NLRX1 NME1 NME2 NMNAT2 NMRK2 NMT1 NMT2 NNMT NOB1 NOC4L NOCT NOL4L NOL8 NOLC1 NOP16 NOS1 NOS3 NOTCH1 NOTCH2 NOTCH4 NOTO NOVA2 NOXA1
NPAS4 NPDC1 NPEPL1 NPHS2 NPNT NPPB NPRL2 NPW NR2C2 NR4A3 NR5A2 NRARP NRAS NRBP1 NRBP2 NRCAM NRG2 NRGN NRM NRXN2 NSG2 NSMCE4A NT5C NT5C2 NT5C3A
NTSR1 NUBP2 NUDCD1 NUDT19 NUDT3 NUDT8 NUMA1 NUP50 NUP54 NUP85 NUP98 NUTF2 NVL NXN NXNL1 NXPH1 NXPH4 NYNRIN OAT ODAD1 ODAD4 ODF2 OGA OGDH OGFOD2
OGFR OPHN1 OPLAH OPRL1 OR10S1 OR11G2 OR2B2 OR2C1 OR4K2 OR51E1 ORAI1 ORC1 ORC6 OSBP2 OSBPL1A OSBPL2 OSCP1 OSER1 OSM OSR2 OSTM1 OTUB1 OTUD1 OTUD3 OTUD4
OTX1 OXCT1 P2RX3 P2RX4 P3H3 PA2G4 PACC1 PACS1 PADI4 PADI6 PAFAH2 PAG1 PAICS PAIP1 PAK2 PAK6 PALM2AKAP2 PALM3 PAN2 PANX1 PAQR6 PAQR7 PARD6A PARM1 PARN
PARP3 PARS2 PARVB PAX3 PAXBP1 PAXIP1 PBK PBX2 PC PCCA PCDH1 PCDH12 PCDHA7 PCDHAC1 PCDHB13 PCDHB17P PCDHB3 PCDHGA6 PCDHGA7 PCDHGB1 PCDHGB4 PCDHGB5 PCDHGC3 PCDHGC5 PCLO
PCMT1 PCMTD1 PCNA PCSK4 PCSK7 PCSK9 PCYT2 PDCD2L PDCD6IP PDE1B PDE4DIP PDE5A PDE8A PDE9A PDGFA PDGFB PDGFRA PDIA3 PDIA5 PDIK1L PDLIM4 PDLIM7 PDXDC1 PDZD8 PDZRN3
PEDS1 PEG10 PELI3 PELP1 PER1 PES1 PET117 PEX13 PEX3 PFAS PFKFB3 PFN3 PGA5 PGAM1 PGAM5 PGAP4 PGBD1 PGF PGK2 PGM2L1 PGP PHACTR3 PHACTR4 PHAX PHB1
PHC2 PHETA1 PHF11 PHF12 PHF13 PHF14 PHF19 PHF23 PHF24 PHLDA2 PHLDA3 PHLDB1 PHLDB3 PHOX2A PHPT1 PHYH PI4KA PIERCE1 PIEZO1 PIGB PIGC PIGL PIGO PIGP PIGX
PIGZ PIK3AP1 PIK3C2B PIK3CD PIK3IP1 PIK3R1 PIM3 PIP4K2C PIP4P2 PIP5K1A PIP5K1B PIPOX PITPNM1 PITRM1 PITX3 PIWIL1 PKD1 PKDCC PKLR PKP1 PKP3 PLA1A PLA2G15 PLAA PLBD2
PLCB3 PLCD3 PLCG2 PLCL1 PLEC PLEKHA1 PLEKHF1 PLEKHG3 PLEKHG4 PLEKHH1 PLEKHH3 PLEKHJ1 PLEKHM3 PLIN4 PLIN5 PLK3 PLPBP PLPP6 PLPP7 PLS1 PLTP PLVAP PLXNB1 PLXNB2 PLXND1
PM20D1 PMS2 PMVK PNMA1 PNMA8B PNMT PNPLA1 PNPLA3 PNPLA6 PNPT1 PODN POFUT2 POFUT3 POFUT4 POLD2 POLD4 POLE POLE3 POLH POLK POLL POLR1B POLR1C POLR1D POLR1E
POLR2F POLR2H POLR3E POLR3F POLR3G POLR3GL POLR3H POLR3K POMP POPDC1 POU5F1 POU6F1 PPARGC1B PPAT PPCS PPFIA1 PPFIBP1 PPIA PPIL1 PPM1H PPM1N PPME1 PPOX PPP1CA PPP1R12B
PPP1R12C PPP1R13B PPP1R14D PPP1R16B PPP1R1B PPP1R3C PPP1R3E PPP1R9A PPP1R9B PPP2CB PPP3CB PPP3R1 PPP4R3B PPRC1 PPY PRADC1 PRAG1 PRCP PRDM1 PRDM11 PRDM4 PRDM6 PRDX1 PRELID1 PRELID3A
PREP PRICKLE1 PRICKLE2 PRIMA1 PRIMPOL PRKAB1 PRKAB2 PRKACA PRKCZ PRLHR PRMT7 PRMT8 PROC PRODH PROSER1 PROX1 PRPF3 PRPF38A PRPF4 PRR11 PRR13 PRR5 PRRT4 PRSS38 PRSS42P
PRSS50 PRTN3 PSAP PSIP1 PSMA5 PSMB11 PSMB8 PSMB9 PSMC3IP PSMC4 PSMD13 PSMD3 PSME4 PSMG2 PTDSS2 PTGDS PTGES3 PTGES3L PTGIR PTH PTH1R PTPA PTPDC1 PTPN1 PTPN13
PTPN14 PTPN3 PTPN9 PTPRB PTPRE PTPRG PTPRJ PTPRN PTPRU PTPRZ1 PTTG1 PTTG1IP PUM1 PURA PURB PUS10 PUS7 PUSL1 PVR PVT1 PXK PXYLP1 PYGL PYGO2 PYM1
QNG1 QPCT R3HDM4 R3HDML RAB11FIP4 RAB18 RAB1B RAB27A RAB2A RAB31 RAB33B RAB34 RAB36 RAB37 RAB39A RAB3D RAB3GAP2 RAB4A RAB5A RAB5B RAB5C RABL6 RAC3 RAD18 RAD51AP2
RAD51D RAE1 RAG1 RAI1 RALB RALGAPB RALGPS2 RAMP1 RAMP3 RANBP17 RANBP3L RAP1GAP RAP1GAP2 RAPGEF3 RAPGEF4 RARA RARG RASA2 RASA4 RASAL2 RASGEF1A RASGRP2 RASL10A RASL10B RASSF1
RAX RBAK RBM12B RBM22 RBM24 RBM42 RBM45 RBM4B RBM6 RBMXL2 RBP7 RBPJL RBPMS2 RC3H1 RCAN1 RCBTB1 RCC1L RCC2 RCHY1 RCOR1 RCOR2 REEP1 REEP2 RELA RER1
RESP18 RETREG1 RETREG2 RETREG3 RETSAT REXO4 RGCC RGL2 RGL3 RGS17 RGS19 RGS20 RGS8 RHBDD3 RHBDL1 RHBG RHEBL1 RHO RHOBTB1 RHOD RHOH RHOQ RHOT1 RHOV RHPN1
RIMBP2 RIMKLB RIMS3 RIN1 RINT1 RIOK1 RIOX2 RIPK3 RIPOR3 RIPPLY3 RMDN1 RMI1 RMND1 RNASEH2C RND2 RNF123 RNF125 RNF149 RNF166 RNF180 RNF181 RNF182 RNF185 RNF186 RNF187
RNF2 RNF214 RNF215 RNF34 RNF38 RNF39 RNF8 RNFT2 RNMT RNPEPL1 RNU11 RO60 ROBO1 ROBO4 RPA1 RPA2 RPAP1 RPGRIP1L RPH3A RPL12 RPL13 RPL18A RPL23A RPL32 RPL37A
RPL41 RPL8 RPP25 RPS10 RPS19BP1 RPS26 RPTOR RPUSD1 RPUSD2 RRAGC RRAS2 RRBP1 RREB1 RRM1 RRN3 RRP1 RRP1B RRS1 RSAD1 RSBN1 RSPO1 RTBDN RTEL1 RTF1 RTKN
RTL6 RTL9 RTN4 RUFY1 RUNDC1 RUNDC3B RUNX1T1 RUSC1 RUSC2 RWDD1 RXYLT1 RYBP RYK RYR2 S100A6 S100PBP S1PR2 SACK1A SAFB SAFB2 SAMD4A SAP30BP SAPCD1 SART3 SBF2
SBK1 SBNO2 SCAMP1 SCARF1 SCARNA17 SCD SCD5 SCG3 SCGB3A1 SCN5A SCN8A SCO2 SCP2 SCRN1 SCUBE1 SCUBE3 SCX SDAD1 SDC1 SDC3 SDC4 SDCBP2 SDCCAG8 SDF2L1 SDHAF3
SDHC SDHD SDS SDSL SEC14L2 SEC14L4 SEC24A SEC24D SEC61A2 SEH1L SELENBP1 SELENOM SELENOP SELENOV SEMA4C SEMA5B SEMA6A SEMA7A SENP3 SEPTIN4 SERAC1 SERGEF SERPINA10 SERPINA3 SERPINB6
SERPINE1 SERPINH1 SERTAD1 SERTAD2 SERTM1 SET SETD2 SETD3 SETD6 SETD7 SETDB2 SF1 SF3A1 SF3B4 SFI1 SFTPB SGCA SGPL1 SGPP2 SGSH SGSM2 SGSM3 SH3BP5 SH3PXD2B SH3RF3
SH3TC1 SHANK2 SHANK3 SHARPIN SHC1 SHFL SHISA5 SHISAL2A SHKBP1 SHOC2 SHQ1 SHROOM3 SIDT2 SIGMAR1 SIK3 SIN3B SIPA1L1 SIRT1 SIRT3 SIRT6 SIX6 SKA3 SKAP2 SKIDA1 SKOR1
SLA2 SLC12A5 SLC12A6 SLC12A9 SLC16A13 SLC18A2 SLC22A17 SLC22A3 SLC22A4 SLC25A16 SLC25A31 SLC25A32 SLC25A34 SLC25A38 SLC25A39 SLC25A45 SLC26A5 SLC26A6 SLC27A2 SLC27A4 SLC29A1 SLC29A2 SLC29A3 SLC2A8 SLC30A1
SLC30A10 SLC30A3 SLC34A3 SLC35A4 SLC35B4 SLC35C1 SLC35D1 SLC35E2A SLC35F2 SLC35F3 SLC35G2 SLC38A10 SLC38A12 SLC38A6 SLC39A11 SLC39A4 SLC43A1 SLC43A2 SLC44A2 SLC44A3 SLC44A4 SLC45A3 SLC49A3 SLC49A4 SLC4A1
SLC4A11 SLC5A10 SLC60A1 SLC60A2 SLC66A1 SLC6A17 SLC6A4 SLC6A7 SLC6A9 SLC71A1 SLC75A1 SLC7A10 SLC7A6OS SLC8A2 SLC9A1 SLC9D1 SLCO5A1 SLITRK5 SMAD1 SMAD4 SMAD6 SMAD7 SMAD9 SMARCA2 SMARCC2
SMARCD1 SMARCD3 SMARCE1 SMC4 SMCR8 SMG8 SMIM1 SMIM12 SMIM14 SMIM24 SMIM5 SMIM7 SMO SMOX SMPD2 SMTNL1 SMUG1 SMURF2 SMYD1 SMYD4 SMYD5 SNAP29 SNAPC2 SNAPC4 SND1
SNHG11 SNORA15 SNORA28 SNORA62 SNORA68 SNORA7A SNORD12 SNORD37 SNORD47 SNORD58B SNORD67 SNORD7 SNORD83B SNRNP25 SNRNP48 SNRPA SNTB1 SNX17 SNX18 SNX8 SOCS2 SOCS3 SOCS7 SOD2 SOHLH1
SORCS2 SORD SOWAHB SOWAHC SOX1 SOX2 SOX21 SOX8 SP6 SPACA1 SPACA9 SPAG1 SPATA13 SPATA25 SPATA2L SPATS2 SPCS1 SPEG SPEM2 SPEN SPESP1 SPHK1 SPHK2 SPICE1 SPINDOC
SPINT1 SPINT4 SPMAP1 SPMAP2 SPNS1 SPOCD1 SPPL2A SPPL2B SPPL2C SPRED2 SPRING1 SPRTN SPRY1 SPRY4 SPRYD3 SPSB1 SPTAN1 SPTB SPTBN2 SRCIN1 SRD5A3 SRM SRP9 SRRM4 SRSF10
SRSF2 SRSF6 SRSF9 SRXN1 SSBP2 SSBP3 SSH1 SSH2 SSNA1 SSTR3 ST3GAL4 ST3GAL5 ST3GAL6 ST6GAL1 ST6GALNAC1 ST8SIA2 STAC2 STAC3 STAM2 STAP2 STAT1 STAT3 STAT5A STAT6 STEAP1
STK10 STK24 STK25 STK33 STK38 STK39 STK40 STMN3 STOML2 STON1 STOX1 STRA8 STRIP2 STX11 STX12 STX16 STX18 STX6 STX7 STXBP2 SUCLA2 SUFU SUGCT SULT4A1 SUOX
SUPT16H SUPT3H SUPT5H SUSD6 SVIL SVOP SWI5 SYCE1 SYCP1 SYF2 SYNCRIP SYNE2 SYNGR1 SYNPO SYT13 SYT14 SYT7 SYVN1 TAAR3P TAC1 TACO1 TACR2 TAF5 TAF6L TAF7
TAFA3 TAFA4 TAL2 TALDO1 TAMALIN TAMM41 TANC1 TAOK1 TAOK3 TAP1 TATDN2 TBATA TBC1D10A TBC1D12 TBC1D13 TBC1D14 TBC1D20 TBC1D30 TBC1D5 TBC1D9 TBCD TBK1 TBKBP1 TBL2 TBR1
TBX2 TBX21 TBX4 TBXA2R TBXT TCAF1 TCAIM TCAP TCERG1L TCF19 TCF7 TCF7L1 TCOF1 TCTA TDRD12 TEAD4 TEC TECPR1 TECPR2 TEF TEKT1 TEKT5 TEKTIP1 TELO2 TERF2IP
TES TESK1 TESMIN TEX12 TEX38 TEX46 TFAM TFAP2A TFAP2C TFB2M TFDP2 TFEB TFG TGFB1 TGFB1I1 TGFBI TGIF1 TGIF2 TGM1 TGS1 THADA THAP4 THAP6 THBS3 THOC1
THOC5 THOC6 THOP1 THPO THRAP3 THY1 TIA1 TIAM1 TIMM10 TIMM50 TIMM8B TIMM9 TIMP2 TINAGL1 TIRAP TJP3 TK1 TLCD1 TLN1 TLR5 TLX2 TLX3 TM9SF2 TM9SF3 TMC5
TMC6 TMCC1 TMCC2 TMCC3 TMEM102 TMEM106A TMEM106B TMEM114 TMEM119 TMEM121B TMEM123 TMEM125 TMEM127 TMEM131L TMEM132A TMEM132E TMEM134 TMEM147 TMEM150A TMEM167B TMEM17 TMEM175 TMEM178A TMEM179 TMEM184B
TMEM203 TMEM229B TMEM233 TMEM25 TMEM256 TMEM267 TMEM42 TMEM52 TMEM59L TMEM64 TMEM74B TMEM94 TMEM9B TMF1 TMIE TMOD2 TMOD3 TMPO TMPRSS2 TMPRSS9 TMTC1 TMUB1 TMX2 TNFAIP6 TNFAIP8
TNFRSF13C TNFRSF14 TNFRSF1A TNFRSF25 TNFSF13B TNK1 TNNC2 TNNI3 TNP2 TNRC18 TNS2 TNS4 TNXB TOB2 TONSL TOP1MT TOP3A TOR3A TP53 TP53BP1 TP53BP2 TP53I11 TP53INP1 TP73 TPD52
TPD52L2 TPM1 TPP2 TPPP TPPP3 TPRN TRABD2B TRAIP TRAPPC5 TRAPPC9 TRERF1 TREX1 TRIAP1 TRIM17 TRIM25 TRIM50 TRIM56 TRIM62 TRIM69 TRIM8 TRIM9 TRIP12 TRIP4 TRIP6 TRIR
TRMT44 TRMT5 TRMT61A TRPC3 TRPC6 TRPM3 TRPM4 TSC22D1 TSC22D4 TSEN15 TSFM TSGA10 TSHZ3 TSKU TSPAN15 TSPAN33 TSPAN9 TSPYL1 TSR1 TSSK3 TTBK1 TTC19 TTC21A TTC24 TTC3
TTC4 TTC7A TTC9 TTC9C TTL TTLL4 TTLL5 TUBA1A TUBA1B TUBA8 TUBB2B TUBB4B TUBG1 TUBGCP3 TUBGCP4 TUG1 TULP1 TUT4 TUT7 TWF1 TWF2 TWNK TXK TXN TXN2
TXNDC11 TXNIP TXNRD2 TYW1 U2SURP UAP1L1 UBA5 UBAC1 UBE2D1 UBE2G1 UBE2L6 UBE2Q1 UBE2QL1 UBE2R2 UBE2T UBE2V2 UBE2Z UBE3B UBL3 UBL7 UBN1 UBN2 UBR2 UBTD2 UBXN1
UBXN2B UBXN4 UCHL5 UCK1 UCP1 UEVLD UGDH UGGT1 UGT1A1 ULK2 ULK3 UMPS UNC13D UNC45B UNC5A UNC93B1 UPF3A UPK2 UPP1 UQCC3 UQCR11 UQCRC1 URGCP USB1 USP12
USP18 USP21 USP22 USP31 USP4 USP43 UST UTP14C VAMP4 VAMP5 VAMP8 VANGL1 VAPA VARS1 VASN VASP VAT1 VCPIP1 VCPKMT VEZT VGLL3 VILL VIPR1 VIRMA VMAC
VMO1 VPS28 VPS35 VPS37D VPS51 VPS54 VPS72 VSIG10 VSIR VSTM2A VTI1B VTN VWA2 VWC2 WAC WASF2 WBP1 WDPCP WDR12 WDR18 WDR4 WDR41 WDR45B WDR47 WDR48
WDR54 WDR83 WDR90 WFDC2 WIPF2 WNT10B WNT16 WNT5B WNT7B WNT9A WNT9B WRAP53 WRAP73 WSCD1 WSCD2 WT1 WTIP XBP1 XKR4 XKR7 XKR8 XPO1 XPO5 XPOT XRN1
XTBD1 XYLB YARS1 YBX2 YDJC YIF1A YIF1B YKT6 YPEL2 YPEL5 YTHDF1 YWHAG ZBED6 ZBTB1 ZBTB12 ZBTB2 ZBTB24 ZBTB25 ZBTB34 ZBTB44 ZBTB49 ZBTB7B ZBTB8B ZC2HC1C ZC3H12C
ZC3H12D ZC3H6 ZC3H7A ZCCHC13 ZCCHC7 ZCCHC9 ZDHHC12 ZDHHC2 ZDHHC21 ZDHHC24 ZDHHC5 ZEB1 ZFAND3 ZFHX3 ZFP28 ZFP30 ZFP36 ZFP36L2 ZFP62 ZFP82 ZFP90 ZFPL1 ZFR2 ZFTA ZFTRAF1
ZFYVE1 ZFYVE21 ZFYVE28 ZHX2 ZIC2 ZMAT5 ZMIZ1 ZMYM6 ZMYND11 ZMYND12 ZMYND19 ZNF112 ZNF12 ZNF142 ZNF184 ZNF23 ZNF24 ZNF25 ZNF267 ZNF280B ZNF319 ZNF335 ZNF358 ZNF362 ZNF385A
ZNF398 ZNF408 ZNF428 ZNF436 ZNF443 ZNF467 ZNF516 ZNF521 ZNF560 ZNF575 ZNF609 ZNF616 ZNF623 ZNF646 ZNF664 ZNF668 ZNF688 ZNF726 ZNF729 ZNF740 ZNF750 ZNF777 ZNF780A ZNF790 ZNF791
ZNF821 ZNF827 ZNHIT2 ZNHIT3 ZNRD2 ZNRF4 ZPR1 ZRSR2P1 ZSCAN29 ZSCAN30 ZSWIM1 ZSWIM3

Set: TET1
tet methylcytosine dioxygenase 1.  (NCBI Entrez Gene Database, 80312)
Link: http://www.ncbi.nlm.nih.gov/gene/80312
